GOBP_MAMMARY_GLAND_DEVELOPMENT
Homo sapiens, MSigDB 2026.2.Hs, GO biological process

mammary gland development

Exact source: GO:0030879

Members (63):
AKT1 AKT2 APLN ARHGAP35 ARHGAP5 BRCA2 CAD CAV1 CDO1 CRIPTO CSF1R CSN2 CSN3 DEAF1 ELF3 EPHA2 ERBB4 FGFR2 FOXB1 GATA3 GLI2 GPAT4 GPX1 ID2 IRF6
ITGA2 JAK2 LATS1 LBH MT-CO2 MTCO2P12 MTX1 NCOA1 NCOR2 NFKB1 NOTCH4 NRG1 OAS2 OXTR PERP PML PPARA PRL PRLR ROBO1 RREB1 RTN4 SCRIB SLC22A4 SLC29A1
SOX9 SRC TBX3 TGFB3 UPRT VEGFA WNT2 WNT3 WNT4 WNT7B XBP1 ZBTB7B ZNF703
